Gene set: pre-b cell receptor complex
Species: Homo sapiens
Database: Harmonizome dataset COMPARTMENTS Text-mining Protein Localization Evidence Scores
Description: An immunoglobulin-like complex that is present in at least the plasma membrane of pre-B cells, and that is composed of two identical immunoglobulin heavy chains and two surrogate light chains, each composed of the lambda-5 and VpreB proteins, and a signaling subunit, a heterodimer of the Ig-alpha and Ig-beta proteins. (Gene Ontology, GO_0035369)
Set type: cellular component
Association: protein-cellular component associations from automated text-mining of biomedical literature
Measurement: association by text-mining

Genes (86):
- CD79B (CD79b molecule)
- BLNK (B cell linker)
- BCR (BCR activator of RhoGEF and GTPase)
- VPREB1 (V-set pre-B cell surrogate light chain 1)
- PREB (prolactin regulatory element binding)
- IGLL1 (immunoglobulin lambda like polypeptide 1)
- BTK (Bruton tyrosine kinase)
- EBF1 (EBF transcription factor 1)
- PAX5 (paired box 5)
- IL7 (interleukin 7)
- IL7R (interleukin 7 receptor)
- RAG2 (recombination activating 2)
- TCF3 (transcription factor 3)
- VPREB3 (V-set pre-B cell surrogate light chain 3)
- CD79A (CD79a molecule)
- SYK (spleen associated tyrosine kinase)
- PAX2 (paired box 2)
- RAG1 (recombination activating 1)
- BACH2 (BACH transcriptional regulator 2)
- CD19 (CD19 molecule)
- IRF4 (interferon regulatory factor 4)
- PLCG2 (phospholipase C gamma 2)
- LGALS1 (galectin 1)
- LYN (LYN proto-oncogene, Src family tyrosine kinase)
- LAPTM5 (lysosomal protein transmembrane 5)
- FUT8 (fucosyltransferase 8)
- LCP2 (lymphocyte cytosolic protein 2)
- POU2AF1 (POU class 2 homeobox associating factor 1)
- CD5 (CD5 molecule)
- BCL6 (BCL6 transcription repressor)
- FNIP1 (folliculin interacting protein 1)
- IGHG1 (immunoglobulin heavy constant gamma 1 (G1m marker))
- KLF13 (KLF transcription factor 13)
- CCND3 (cyclin D3)
- PIK3CD (phosphatidylinositol-4,5-bisphosphate 3-kinase catalytic subunit delta)
- IGHG2 (immunoglobulin heavy constant gamma 2 (G2m marker))
- KLF2 (KLF transcription factor 2)
- WNT16 (Wnt family member 16)
- CCND2 (cyclin D2)
- KRTAP1-3 (keratin associated protein 1-3)
- ALKBH1 (alkB homolog 1, histone H2A dioxygenase)
- CD93 (CD93 molecule)
- GPR162 (G protein-coupled receptor 162)
- IKZF3 (IKAROS family zinc finger 3)
- KRTAP1-1 (keratin associated protein 1-1)
- PBX1 (PBX homeobox 1)
- CRLF2 (cytokine receptor like factor 2)
- FOXO1 (forkhead box O1)
- DCLRE1C (DNA cross-link repair 1C)
- SKAP1 (src kinase associated phosphoprotein 1)
- SPIB (Spi-B transcription factor)
- SRC (SRC proto-oncogene, non-receptor tyrosine kinase)
- FCGR2B (Fc gamma receptor IIb)
- IKZF1 (IKAROS family zinc finger 1)
- AFF1 (ALF transcription elongation factor 1)
- LAT2 (linker for activation of T cells family member 2)
- CARD11 (caspase recruitment domain family member 11)
- LAT (linker for activation of T cells)
- GFI1B (growth factor independent 1B transcriptional repressor)
- VAV1 (vav guanine nucleotide exchange factor 1)
- PLCG1 (phospholipase C gamma 1)
- IGH (immunoglobulin heavy locus)
- IGHV5-51 (immunoglobulin heavy variable 5-51)
- JAK3 (Janus kinase 3)
- PIK3CA (phosphatidylinositol-4,5-bisphosphate 3-kinase catalytic subunit alpha)
- PRDM1 (PR/SET domain 1)
- ZFX (zinc finger protein X-linked)
- ADAM15 (ADAM metallopeptidase domain 15)
- SOX4 (SRY-box transcription factor 4)
- NFKBIE (NFKB inhibitor epsilon)
- DCXR (dicarbonyl and L-xylulose reductase)
- AICDA (activation induced cytidine deaminase)
- MCHR1 (melanin concentrating hormone receptor 1)
- FLT3 (fms related receptor tyrosine kinase 3)
- CD53 (CD53 molecule)
- TCL1A (TCL1 family AKT coactivator A)
- PIM2 (Pim-2 proto-oncogene, serine/threonine kinase)
- CD40 (CD40 molecule)
- BCL2L1 (BCL2 like 1)
- CD22 (CD22 molecule)
- CDR2 (cerebellar degeneration related protein 2)
- PIK3CB (phosphatidylinositol-4,5-bisphosphate 3-kinase catalytic subunit beta)
- FYB1 (FYN binding protein 1)
- CR2 (complement C3d receptor 2)
- EGR2 (early growth response 2)
- LGALS3BP (galectin 3 binding protein)
